# Low Grade Cervical Squamous Intraepithelial Neoplasia

Organism: Homo sapiens
Source: Enrichr library DisGeNET
Set type: genes associated with a disease
Resource: https://www.disgenet.org

Genes (13):
- TP53 (tumor protein p53)
- MIR34A (microRNA 34a)
- MGMT (O-6-methylguanine-DNA methyltransferase)
- FHIT (fragile histidine triad diadenosine triphosphatase)
- MLH1 (mutL homolog 1)
- CCND1 (cyclin D1)
- MIR424 (microRNA 424)
- GSTP1 (glutathione S-transferase pi 1)
- GSTT1 (glutathione S-transferase theta 1)
- CYP2D6 (cytochrome P450 family 2 subfamily D member 6 (gene/pseudogene))
- PDXP (pyridoxal phosphatase)
- MIR375 (microRNA 375)
- CDKN2A (cyclin dependent kinase inhibitor 2A)
